Gene set: BL940 (POLR2B)
Species: Homo sapiens
Database: Harmonizome dataset NURSA Protein Complexes
Set type: protein complex
Association: protein-protein complex associations by identification of protein in complex recovered using IP-MS
Measurement: protein complex by immuno-precipitation followed by mass spectrometry

Genes (12):
DCD, HSPA1A, HSPA8, LYZ, NUCLEOLIN, NUMA1, RPL7, TOP2A, TOP2B, TUBA1C, TUBB, TUBB4B
